Organism: Mus musculus
Source: Mouse Genome Informatics, Mammalian Phenotype annotations of single-gene genotypes

Genes whose perturbation gives this phenotype (4):
- Morrbid (myeloid RNA regulator of BCL2L11 induced cell death): Morrbid<em1Flv>/Morrbid<em1Flv> PMID:27525555; Morrbid<em1Flv>/Morrbid<+> PMID:27525555
- Ifnar1 (interferon (alpha and beta) receptor 1): Ifnar1<tm1Agt>/Ifnar1<tm1Agt> PMID:26867177
- Fam3d (FAM3 metabolism regulating signaling molecule D): Fam3d<em1Wko>/Fam3d<em1Wko> PMID:29853563
- Tmem127 (transmembrane protein 127): Tmem127<tm1(KOMP)Wtsi>/Tmem127<tm1(KOMP)Wtsi>

Phenotype: decreased Ly6C high monocyte number
decrease in the number of monocytes that express high levels of Ly6C and low MHC class II that represent a subset of circulating inflammatory monocytes that are recruited to infected or inflamed tissues
Identifier: MP:0013023
Parent terms: is a decreased monocyte cell number; is a abnormal Ly6C high monocyte number
